Organism: Danio rerio
Source: Gene Ontology annotations
Aspect: biological process
Evidence codes: IDA direct assay; IEA electronic annotation; IMP mutant phenotype; ISS sequence or structural similarity

Genes annotated directly (5):
- smn1 (survival of motor neuron 1, telomeric): acts upstream of or within, IMP PMID:34458251
- hscb (HscB mitochondrial iron-sulfur cluster cochaperone): involved in, IEA
- otol1a (otolin 1a): acts upstream of or within, IDA PMID:35447266
- dnm1l (dynamin 1L): involved in, ISS
- mcu (mitochondrial calcium uniporter): involved in, ISS

Further genes annotated to more specific terms (82):
kctd6b kcnb2b atl1 kcna7 gabrg2 kcnd1 kctd15b aldh9a1a.1 kcna5 cdadc1 kctd5b tdo2a kcna10a stk3 rbmx uox kcnv1 kctd3 crtc2 jmjd6 gabrb2a kcng2 tp53 kctd9a pkd2
kcnc3a evlb aldh9a1b kcnb2a kctd15a kctd13 kctd14 atp5if1b crtc1b kcng3 kcna1b spast kcna3a kcnv2a samhd1a trpm1a si:dkey-43k4.5 tdo2b kcnc3b crtc1a kcna4 nme3 kcnb1 kcnd3 cpsf6
kcna3b kcnv2b trpm3 si:ch73-334d15.4 trpm2 trpm1b crtc3 kctd17 shkbp1 gabra1 kcna10b atp5if1a farsa kcna2b kctd6a nudt21 cbr4 kcnc1b kcnd2 kcna2a kcna1a kcnf1b kctd12b usp16 tp63
si:rp71-39b20.4 trpm7 kctd1 letm1 kctd7 kcng4b kcng4a

GO term: protein complex oligomerization
The process of creating protein oligomers, compounds composed of a small number, usually between three and ten, of component monomers; protein oligomers may be composed of different or identical monomers. Oligomers may be formed by the polymerization of a number of monomers or the depolymerization of a large protein polymer.
Identifier: GO:0051259
Synonyms: protein oligomer assembly; protein oligomer formation; protein oligomerization
Parent terms: is a protein-containing complex assembly
Child terms with annotated genes: protein hexamerization (3); protein homooligomerization (66); protein tetramerization (27); protein heterooligomerization (8); protein trimerization (4)
